xevinapant
Homo sapiens, Probes & Drugs

Targets (7):
- BIRC2 (baculoviral IAP repeat containing 2): modulator, antagonist; biochemical pActivity 8.72
- XIAP (X-linked inhibitor of apoptosis): modulator, antagonist; biochemical pActivity 7.18; cellular pActivity 7.47
- NAIP (NLR family apoptosis inhibitory protein): modulator
- BIRC5 (baculoviral IAP repeat containing 5): modulator
- KRAS (KRas proto-oncogene, GTPase): biochemical pActivity 5.05
- BIRC3 (baculoviral IAP repeat containing 3): modulator, antagonist; biochemical pActivity 8.29
- BIRC7 (baculoviral IAP repeat containing 7): modulator
